GO term: ribosome-associated ubiquitin-dependent protein catabolic process
Species: Rattus norvegicus
Database: Gene Ontology annotations
Description: The chemical reactions and pathways resulting in the breakdown of a protein or peptide encoded by an aberrant message and associated with a stalled ribosome. Degradation is initiated by the covalent attachment of a ubiquitin group, or multiple ubiquitin groups, to the ribosome-associated protein.
Identifier: GO:1990116
Synonyms: ribosome-associated ubiquitin-dependent protein breakdown; ribosome-associated ubiquitin-dependent protein catabolism; ribosome-associated ubiquitin-dependent protein degradation
Parent terms: is a proteasome-mediated ubiquitin-dependent protein catabolic process
Child terms with annotated genes: CAT tailing (2)
Aspect: biological process
Evidence codes: IBA biological aspect of ancestor; IEA electronic annotation; ISO sequence orthology; ISS sequence or structural similarity

Genes annotated directly (10):
- Ascc3 (activating signal cointegrator 1 complex subunit 3): involved in, ISS; ISO
- Ascc2 (activating signal cointegrator 1 complex subunit 2): involved in, IEA; ISO
- Zfp574 (zinc finger protein 574): involved in, ISS; IEA; ISO
- AABR07064719.2: involved in, IBA; IEA
- Ltn1 (listerin E3 ubiquitin protein ligase 1): involved in, IEA; IBA; ISO
- Zfp598 (zinc finger protein 598): involved in, ISO
- Nemf (nuclear export mediator factor): involved in, ISO
- Rnf10 (ring finger protein 10): involved in, ISS; IBA; IEA; ISO
- Trip4 (thyroid hormone receptor interactor 4): involved in, IBA; ISO
- Riok3 (RIO kinase 3): involved in, IEA; ISO
